Organism: Mus musculus
Source: Gene Ontology annotations
Aspect: molecular function
Evidence codes: IBA biological aspect of ancestor; IEA electronic annotation; IPI physical interaction; ISO sequence orthology

Genes annotated directly (5):
- Ror2 (receptor tyrosine kinase-like orphan receptor 2): enables, IPI with Map3k7 PMID:18762249; ISO
- Dusp19 (dual specificity phosphatase 19): enables, IPI with UniProtKB:Q99683 PMID:11959862
- Dazap2 (DAZ associated protein 2): enables, IPI with Map3k7 PMID:18762249
- Mapk8ip3: enables, IPI with UniProtKB:P04049 PMID:10523642; IPI with UniProtKB:P53349 PMID:10523642
- Sash1 (SAM and SH3 domain containing 1): enables, IBA; ISO PMID:23776175

Genes annotated directly: enables, ISO; IEA (6):
Map2k1 Mapk8ip1 Ppara Ppp5c Traf2 Trim72

Genes annotated directly: enables, ISO (12):
- Cav2 (caveolin 2)
- Cdc37 (cell division cycle 37)
- Cdc42 (cell division cycle 42)
- Dixdc1 (DIX domain containing 1)
- Map2k7
- Map3k11
- Mapk1
- Mapk9
- Marveld3 (MARVEL (membrane-associating) domain containing 3)
- Tcf3 (transcription factor 3)
- Tgfbr2 (transforming growth factor, beta receptor II)
- Trim8 (tripartite motif-containing 8)

Genes annotated directly: enables, IEA; ISO (4):
- Dab2ip (disabled 2 interacting protein)
- Map4k2
- Ppef2 (protein phosphatase, EF hand calcium-binding domain 2)
- Stk38

GO term: mitogen-activated protein kinase kinase kinase binding
Binding to a mitogen-activated protein kinase kinase kinase, a protein that can phosphorylate a MAP kinase kinase.
Identifier: GO:0031435
Synonyms: MAPKKK binding
Parent terms: is a protein kinase binding
